Cyclovirus PK5222 replication-association protein (gene: rep)
Homo sapiens, Enrichr library Virus-Host PPI P-HIPSTer 2020

Set type: human proteins that interact, or are predicted to interact, with a virus or viral protein
Resource: http://phipster.org/

Genes (24):
APP, B2M, CFTR, CSNK2A1, DYNLL1, ELAVL1, EZR, FN1, GRB2, MSN, NPM1, PFAS, PSMC1, RAD23B, RUVBL1, SQSTM1, SRC, STAT1, STAT3, SUMO2, TAP2, UBC, UBD, VCP
